H3K79me2 CH12.LX mm9
Mus musculus, Enrichr library ENCODE Histone Modifications 2015

Set type: genes marked by a histone modification in a cell type, from ChIP-seq
Resource: http://genome.ucsc.edu/ENCODE/downloads.html

Genes (1999):
0610009L18Rik, 0610039K10Rik, 1110002L01Rik, 1110004F10Rik, 1110028F11Rik, 1110059G10Rik, 1600012H06Rik, 1700034H15Rik, 1700034P13Rik, 1700086O06Rik, 1700088E04Rik, 1700123O20Rik, 1810009A15Rik, 2010016I18Rik, 2210408I21Rik, 2300009A05Rik, 2310001H17Rik, 2410002F23Rik, 2610005L07Rik, 2610507I01Rik, 2810002D19Rik, 2810403D21Rik, 2810408M09RIK, 2810429I04Rik, 2900009J06Rik,
4833420G17Rik, 4930426D05Rik, 4930429B21Rik, 4930473A02Rik, 4930507D05Rik, 4930549G23Rik, 4930563E22Rik, 4930577N17Rik, 4930579G18Rik, 4930579G24Rik, 4930593A02Rik, 4931440J10Rik, 4931440P22Rik, 4933427E11Rik, 5430402O13Rik, 5430416N02Rik, 5730408K05Rik, 6030458C11Rik, 6330418K02Rik, 6330549D23Rik, 8430429K09Rik, 9330151L19Rik, 9430091E24Rik, 9530051G07Rik, 9930014A18Rik,
A130010J15Rik, A230020J21Rik, A230072C01Rik, A330032B11Rik, A430035B10Rik, A530013C23Rik, A530088E08Rik, A930003A15Rik, A930005H10Rik, AA543186, Aamp, Aarsd1, Aasdh, Aasdhppt, Abcb7, Abce1, Abhd12, Abi2, Abi3, Acaca, Acad8, Acads, Acat1, Acbd6, Aco2,
Acot9, Acp2, Acsl4, Actb, Actg1, Actr10, Actr3, Actr6, Adar, Adat1, Adat2, Adgre1, Adhfe1, AF357399, Afg2a, Aftph, Aga, Agap2, Ago3, Agpat4, Ahsa1, AI506816, AI597468, Aifm1, Aimp1,
Airim, AK010878, Akr1c12, Akr1c13, Akr1e1, Alas1, Aldh9a1, Alg10, Alg9, Alkbh3, Alkbh4, Ambra1, Ammecr1, Anapc10, Anapc7, Angptl1, Ankib1, Ankle2, Ankra2, Ankrd13c, Ankrd26, Anks3, Antxr2, Anxa7, Ap1s1,
Ap3s2, Ap4s1, Ap5m1, Ap5s1, Apaf1, Apba3, Apeh, Apex2, Apmap, Apobec1, Appl1, Aptx, Arb2a, Arel1, Arf6, Arfgef1, Arfip1, Arfip2, Por, Arhgap21, Arhgap45, Arhgef11, Arhgef6, Arid4a, Arih1, Arl5b,
Arl6ip6, Armc1, Armc7, Armcx3, Armcx5, Arnt, Arpc5, Arpp19, Asb15, Asb3, Asb7, Ascc3, Asf1a, Ash1l, Asnsd1, Asph, Aspm, Asxl2, Atf2, Atf7, Atg13, Atg16l1, Atg2b, Atg4a, Atg4b,
Atic, Atp13a2, Atp23, Atp5f1a, Atp5mc3, Atp5mg, Atp5mk, Atp5pb, Atp6ap1, Atp6v0d1, Atpaf1, Atpsckmt, Atrip, Aup1, Avl9, AW046200, AW209491, AW549877, B3galnt2, B930059L03Rik, Bag4, Baz2a, Baz2b, BC002163, BC003965,
BC005537, BC016423, BC026590, BC027231, BC029722, BC030867, BC035044, BC037034, BC064078, Bccip, Bcl2l12, Bcl2l13, Bcs1l, Bdp1, Bet1, Bkgd, Bltp1, Bltp3b, Blvra, Bmpr2, Bms1, Bnip1, Bora, Borcs8, Bpnt1,
Brcc3, Brd10, Brd8, Brf2, Brme1, Brwd3, Btf3, Btg1, Bub1, Bub3, Bud13, C030016D13Rik, C1d, C530005A16Rik, C8g, C920021L13Rik, Cab39, Cabin1, Cad, Cand2, Canx, Capn10, Capza2, Casd1, Casp4,
Casp8, Cbx3, Cbx7, Cc2d1a, Ccdc122, Ccdc127, Ccdc15, Ccdc163, Ccdc174, Ccdc18, Ccdc22, Ccdc32, Ccdc43, Ccdc51, Ccdc88a, Ccnb2, Ccnc, Ccnj, Ccnt2, Ccny, Ccser2, Cct2, Cct5, Ccz1, Cd48,
Cdc26, Cdc27, Cdc37l1, Cdc42bpa, Cdc42se1, Cdc50a, Cdca8, Cdk10, Cdk11b, Cdk12, Cdk2ap1, Cdk6, Cdk8, Cdkal1, Cdkl3, Cdkn2aip, Cdkn2c, Cenatac, Cenpb, Cenpc1, Cenpf, Cenph, Cenpq, Cenpt, Cenpu,
Cep104, Cep162, Cep170, Cep192, Cep250, Cep350, Cep55, Cep76, Cep83, Cep83os, Cep85l, Cep89, Cept1, Cert1, Cfap61, Cfdp1, Cgrrf1, Chac2, Chchd7, Chd2, Chd8, Cherp, Chlsn, Chmp1b, Chmp2b,
Chmp5, Chordc1, Churc1, Ciao2b, Ciapin1, Cib1, Cinp, Cip2a, Cish, Ckap5, Cks2, Clasp2, Clcn6, Clcn7, Clec2d, Clec2i, Clhc1, Clpx, Clstn1, Cltc, Cmc1, Cmpk1, Cmtm6, Cnbd2, Cnbp,
Cnot11, Cnot2, Cnot6l, Cnot7, Cnot9, Cntf, Coa4, Cog5, Cog6, Commd2, Commd3, Copa, Copb1, Cope, Copg2, Cops2, Cops4, Cops5, Cops7b, Cops8, Coq9, Cox11, Cox7b, Cox7c, Cox7c-ps1,
Cp, Cpne3, Cpsf2, Cpsf7, Cptp, Cr1l, Crbn, Creb3, Creb5, Crnkl1, Crot, Csf2rb2, Csnk1g3, Csnk2b, Csrp1, Cstf2, Cstpp1, Ctla4, Ctr9, Ctu1, Ctu2, Cuta, Cwc15, Cwf19l2, Cyb5b,
Cyb5d1, Cyb5r1, Cybb, Cyld, Czib, D17H6S53E, D430020J02Rik, D5Ertd579e, D8Ertd738e, Dancr, Dars1, Daxx, Dbf4, Dbil5, Dbr1, Dbt, Dcaf10, Dcph1, Dctn1, Dctn2, Dctn3, Dctn5, Dcun1d1, Dcun1d5, Ddhd2,
Ddt, Ddx10, Ddx19a, Ddx20, Ddx28, Ddx31, Ddx47, Ddx49, Ddx50, Ddx51, Ddx52, Ddx55, Dek, Dele1, Dennd10, Dennd3, Dennd6a, Depdc1a, Desi1, Det1, Dhodh, Dhx29, Dhx30, Dhx37, Dhx9,
Dip2b, Diras2, Dis3, Dkc1, Dap3, Dmac1, Dmtf1, Dmxl1, Dnaaf10, Dnaaf2, Dnaja2, Dnajb11, Dnajb14, Dnajb4, Dnajb7, Dnajc1, Dnajc2, Dpagt1, Dpcd, Dph5, Dpm1, Dpm3, Dpp7, Dpy19l1, Dpy19l4,
Dram2, Drosha, Dsn1, Dtd2, Dtl, Dtnbp1, Dtx3l, Dtymk, Dus2, Dus3l, Dus4l, Dusp12, Dxo, Dzip3, E130304I02Rik, E230016M11Rik, E330020D12Rik, E330033B04Rik, Ebf1, Ecd, Ech1, Echs1, Eci1, Eci2, Edc3,
Edem1, Edem3, Eef1akmt2, Eefsec, Efcab7, Eid3, Eif1, Eif1a, Eif1ad, Eif2a, Eif2ak1, Eif2ak3, Eif2b1, Eif2b5, Eif2s3y, Eif3a, Eif3e, Eif3k, Eif4e2, Eipr1, Eldr, Elof1, Elp1, Elp5, Emc4,
Emc7, Emd, Eme2, Eml4, Emsy, Entpd1, Entpd6, Entr1, Eny2, Ep300, Epb41l2, Epb41l4aos, Eral1, Ercc3, Ercc4, Ercc6l2, Ercc8, Ergic3, Erlec1, Ermp1, Ero1b, Erp29, Erp44, Esco2, Esd,
Espl1, Etaa1, Etfdh, Etfrf1, Ets2, Exo5, Exoc4, Exoc7, Exoc8, Exosc10, Exosc7, Exosc9, Ezh2, Faf1, Fam107b, Fam149b, Fam174a, Fam193b, Fam204a, Fam20b, Fam216a, Fam219b, Fam229b, Fam72a, Fam76b,
Fam98b, Fance, Fancm, Fars2, Fastkd1, Fastkd3, Fbxl6, Fbxl9, Fbxo21, Fbxo30, Fbxo42, Fbxw2, Fbxw4, Fbxw7, Fbxw8, Fbxw9, Fcf1, Fcsk, Fen1, Fermt3, Fgfr1op2, Fgl2, Fh1, Fhl4, Fibp,
Fig4, Fkbp1a, Fkbp3, Flad1, Flcn, Flii, Flywch1, Fmr1, Fndc3a, Foxj2, Foxm1, Foxred1, Fra10ac1, Ftl1, Ftsj1, Fubp1, Fv1, Rufy3, Galk2, Galnt7, Ganc, Gapdh, Gart, Gas5, Gatad2b,
Gba2, Gbp4, Gcfc2, Gclc, Gdap10, Gdpgp1, Gemin2, Gemin4, Gemin6, Gemin7, Gemin8, Gen1, Gfm2, Gfus, Ggnbp2, Ggps1, Gigyf2, Gimap6, Gin1, Gins1, Gins4, Gla, Glcci1, Glipr1, Glmn,
Glmp, Glod4, Glt8d1, Glyr1, Cycs, Gm10638, Gm10804, Gm11696, Gm13544, Gm15417, Gm15713, Gm16023, Gm16998, Gm17745, Gm20125, Gm20199, Gm20324, Gm20604, Gm20756, Gm2518, Gm4532, Gm6034, Gm614, Gm6654, Gm6787,
Gm9958, Gmeb2, Gna13, Gnai3, Gnas, Gnasas1, Gng2, Gng3, Gngt2, Gnl3l, Gnpda2, Gnptg, Golga1, Golga3, Golph3l, Golt1b, Gopc, Gorab, Gorasp1, Gosr1, Got1, Gpalpp1, Gpank1, Gpatch1, Gpatch2,
Gpatch2l, Gpatch3, Gpatch4, Gphn, Gpn1, Gpn2, Gpr174, Gpr65, Gprasp1, Gpsm3, Gripap1, Gskip, Gstcd, Gstp1, Gtf2h2, Gtf2h3, Gtf2ird2, Gtf3c2, Gtf3c3, Gtf3c4, Gtpbp8, H2-Aa, H2-Ab1, H2-D1, H2-DMa,
H2-DMb2, H2-Ea, H2-K1, H2-L, H2-Q4, H2-T22, H2-T24, H3f3b, Hars1, Hars2, Hat1, Haus1, Haus3, Hdlbp, Hectd1, Helb, Helq, Herc2, Herc3, Herc4, Hexa, Hikeshi, Hipk3, Hirip3, Hltf,
Hmg20a, Hmgxb3, Hmmr, Hmox1, Hnrnpa2b1, Hnrnph2, Hnrnpk, Homer1, Homer3, Hsbp1, Hscb, Hsp90aa1, Hspa13, Hspa8, Hspbap1, Htra2, Htt, Hus1, Hus1b, Hycc2, Hyls1, Hypk, Iah1, Ice2, Id2,
Idh3b, Ier3, Ifi27, Ifnk, Ift27, Ift46, Ift52, Ighmbp2, Igip, Ik, Ikbip, Il12rb1, Il6st, Imp4, Ing4, Inip, Ino80b, Ino80e, Ints10, Ints11, Ints12, Ints13, Ints5, Ints7, Invs,
Ip6k3, Ipo11, Ipo4, Ipo7, Ipp, Iqcb1, Irak2, Irf8, Isca2, Isg20l2, Isy1, Itch, Itfg1, Itgb1, Itgb3bp, Itpa, Itsn1, Itsn2, Jagn1, Jak1, Jrk, Kantr, Kat2a, Kat8, Katna1,
Kbtbd3, Kctd9, Kdm4d, Kdm5a, Kdm5d, Kif14, Kif15, Kif18a, Kif23, Kif2a, Kif2c, Kif4, Klhdc8b, Klhl12, Klhl15, Klhl2, Klhl20, Klhl8, Kmt2b, Kmt5a, Knl1, Krcc1, Krit1, Krr1, Ktn1,
Kxd1, L2hgdh, Lacc1, Lage3, Lamp2, Lars2, Ldah, Dld, Lemd2, Lgals1, Lias, Lig3, Tgs1, Lin9, Lmbrd2, Lnpep, Lnx2, LOC100504703, LOC106740, Lockd, Lpar6, Lpcat3, Lpgat1, Lpin2, Lpxn, Lrba,
Lrig2, Lrp6, Lrrc14, Lrrc42, Lrrc8d, Lsm1, Lsm10, Lsm14a, Lsm5, Lsm7, Lss, Ltb, Ltv1, Lyar, Lyrm1, Lyrm4, Lysmd3, Maco1, Mad1l1, Mad2l1bp, Maged1, Mageh1, Magt1, Man1a, Man1a2,
Man1b1, Man2a1, Man2b1, Manba, Manea, Map1s, Map3k10, Map3k5, Map4, Mapda, Mapk9, Marcks, Marcksl1, Mast2, Mbd5, Mbip, Mbnl1, Mbtd1, Mcfd2, Mcm3ap, Mcoln3, Mcph1, Mcts1, Mdfic, Mdh1,
Mdm4, Me2, Med17, Med19, Med23, Med26, Med31, Med6, Med8, Mef2a, Mef2b, Mettl1, Mettl14, Mettl15, Mettl25b, Mettl3, Mettl5, Mfsd11, Micos13, Miip, Mims1, Mindy3, Mipep, Mipol1, Mir101c,
Mir103-1, Mir106b, Mir10b, Mir1306, Mir130b, Mir148a, Mir148b, Mir155, Mir15b, Mir16-1, Mir16-2, Mir17, Mir17hg, Mir18, Mir1839, Mir1894, Mir191, Mir1931, Mir1967, Mir19a, Mir19b-1, Mir20a, Mir22, Mir25, Mir26b,
Mir301, Mir3082, Mir3091, MIR3096, MIR3096B, Mir345, Mir423, Mir425, Mir467f, Mir5114, Mir5121, Mir5123, Mir5129, Mir5132, Mir5136, Mir677, Mir686, Mir693, Mir695, Mir698, Mir706, Mir92-1, Mir93, Mirlet7a-1, Mirlet7d,
Mirlet7f-1, Mis18a, Mkln1, Mllt11, Mlx, Mm2pr, Mmachc, Mmd, Mmgt1, Mms22l, Mmut, Mnat1, Mns1, Mocs2, Mgat2, Mogs, Morc2a, Mphosph9, Mplkip, Mre11a, Mrfap1, Mri1, Mrm3, Mrpl1, Mrpl11,
Mrpl15, Mrpl17, Mrpl18, Mrpl21, Mrpl24, Mrpl27, Mrpl32, Mrpl34, Mrpl4, Mrpl42, Mrpl44, Mrpl45, Mrpl46, Mrpl48, Mrpl50, Mrpl51, Mrpl52, Mrpl53, Mrpl55, Mrpl57, Mrps11, Mrps12, Mrps17, Mrps21, Mrps26,
Mrps27, Mrps34, Mrps7, Mrps9, Mrrf, Msn, Mt2, Mtcp1, Mterf1b, Mterf2, Mtfr2, Mtg2, Mthfr, Mtif3, Mtln, Mto1, Mtrf1l, Mtrfr, Mtrr, Mttp, Mtx1, Mtx2, Mvp, Mxi1, Mydgf,
Myl4, Myo19, Myo1c, Myo9a, N4bp2l2, Nabp1, Nagpa, Naif1, Ncapd2, Ncapd3, Ncapg, Ncapg2, Ncbp1, Ncf2, Ncor1, Ncstn, Ndor1, Ndufa1, Ndufa10, Ndufa2, Ndufa5, Ndufaf1, Ndufaf2, Ndufaf8, Ndufb11,
Ndufb3, Ndufb8, Ndufb9, Ndufs4, Ndufs5, Ndufs8, Necap2, Nemf, Nemp1, Net1, Neu3, Nf1, Nfat5, Nfatc2ip, Nfatc3, Nfkbid, Nfs1, Nfu1, Nfxl1, Ngdn, Nif3l1, Ninj2, Nit1, Nkiras1, Nln,
Nnat, Noc3l, Noc4l, Nop14, Npm3, Nprl2, Nr3c1, Nras, Nsa2, Nsd2, Nsd3, Nsfl1c, Nsl1, Nsmce2, Nsmce3, Nsrp1, Nsun3, Nudcd1, Nudcd2, Nudt21, Nuf2, Nufip1, Nup133, Nup153, Nup205,
Nup37, Nup43, Nup88, Nup98, Lnpk, Nvl, Nxf7, Ogfod1, Orc1, Orc2, Orc3, Orc5, Ormdl1, Ormdl2, Os9, Osbpl7, Osgin2, Osm, Ostf1, Otud7b, Ovca2, Oxsm, Pabir1, Pabpc1, Pacrgl,
Paf1, Paip2, Paip2b, Palb2, Pan3, Paox, Papolg, Parp11, Parp14, Parp2, Parp4, Parp9, Parpbp, Pbdc1, Pbk, Pbx2, Pcca, Pcgf6, Pcmtd2, Pdcd10, Pdcd11, Pdcd2, Pdcd5, Pdcl3, Pde12,
Pde7a, Pdf, Pdss1, Pdzd11, Peak1, Peli1, Pet100, Pex11b, Pex13, Pex19, Pex3, Pex5, Pex7, Pfdn2, Pfdn5, Pfdn6, Pfkm, Pgap1, Pgbd1, Pigf, Pgrmc1, Phf10, Phf14, Phf20l1, Phf3,
Phkb, Phlpp2, Phtf1, Phtf1os, Piga, Pigg, Pigh, Pigl, Pigs, Pigw, Pik3c2a, Pik3c3, Pik3ca, Pik3cg, Pikfyve, Pip4p1, Pisd, Pitrm1, Pkd1l3, Pkn2, Plaa, Plekhj1, Plekho1, Plin3, Pmaip1,
Pmm2, Pmpca, Pms1, Pnkd, Pno1, Pnpt1, Pola1, Pola2, Polb, Poldip2, Pole3, Polg2, Polh, Poli, Poll, Poln, Polr1a, Rpa2, Polr1c, Polr1d, Polr1e, Polr1f, Polr1h, Polr1has, Polr2d,
Polr2f, Polr2h, Polr2k, Polrmt, Pot1a, Ppard, Ppat, Ppfibp2, Pphln1, Ppil2, Ppil4, Ppip5k2, Ppm1k, Ppme1, Ppp1r10, Ppp2r1b, Ppp2r5e, Ppp3ca, Ppp3cc, Ppp4r3b, Ppp6r2, Praf2, Pramel12, Prcp, Prdx2,
Prdx4, Prelid1, Prim1, Prkaca, Prkdc, Prmt7, Prmt9, Prpf38a, Prpf4, Prps1l3, Psenen, Psma2, Psma6, Psmb5, Psmc2, Psmc6, Psmd10, Psmd13, Psmd4, Psmd9, Psme4, Psmg2, Psmg3, Ptcd2, Ptcd3,
Ptdss2, Ptger4, Ptpn11, Ptpn23, Ptpn4, Pus10, Pvr, Pwp2, Qrich1, Qser1, R3hcc1l, R3hdm1, Rab11b, Rab24, Rab27a, Rab3gap2, Rab4b, Rabep2, Rabgap1, Rabl6, Rad23a, Rad50, Rad54b, Rad54l2, Rad9a,
Rad9b, Rala, Ralgps2, Ramac, Rap1gds1, Rap2c, Rars2, Rassf6, Rb1, Rbfa, Rbis, Rbm10, Rbm14, Rbm18, Rbm25, Rbm3os, Rbm4, Rbm41, Rbm4b, Rbm8a, Rbmx2, Rbmxl1, Rc3h2, Rce1, Recql,
Recql4, Recql5, Reep3, Rel, Relch, Reps1, Rere, Rex1bd, Rfc4, Rfx3, Rfx7, Rfxank, Rgl2, Rhno1, Ric8b, Rint1, Ripk1, Rit1, Rlf, Rlim, Rmi1, Rmnd5b, Rmp24, Rnase6, Rnf11,
Rnf121, Rnf139, Rnf166, Rnf185, Rnf19a, Rnf2, Rnf24, Rnf4, Rnf43, Rnf5, Rnmt, Rnpc3, Rock1, Romo1, Rp2, Rpa3, Rpain, Rpap1, Rpap2, Rpl15, Rpl22l1, Rpl23, Rpl29, Rpl36al, Rpl4,
Rpl41, Rpl7l1, Rpl9, Rpph1, Rps13, Rps2, Rps21, Rps23, Rps27a, Rps27l, Rps6, Rps6ka3, Rps6ka5, Rps6kb2, Rpusd1, Rpusd4, Rrn3, Rsl1, Rtcb, Saal1, Sack1e, Samsn1, Samtor, Sap30bp, Sars2,
Sash3, Scaf8, Scand1, Scfd1, Scfd2, Scmh1, Scyl2, Sdf2l1, Sdha, Sdhaf2, Sec11c, Sec22b, Sec31a, Sel1l, Selenoh, Selenot, Senp7, Sephs2, Sepsecs, Septin7, Serbp1, Serp1, Serpinb6a, Sesn3, Setd6,
Sf3a2, Sf3b4, Sft2d2, Sgo1, Sh2b1, Sh3bgrl, Sh3bp5l, Shcbp1, Siah2, Sik2, Sipa1, Sipa1l1, Sir2l1, Sirt3, Sirt7, Ska2, Ska3, Skic2, Skp2, Slamf6, Slc10a7, Slc12a6, Slc16a13, Slc18a1, Slc20a1,
Slc22a15, Slc25a40, Slc25a45, Slc25a46, Slc25a5, Slc30a9, Slc33a1, Slc35a3, Slc35a4, Slc35a5, Slc35b4, Slc35d1, Slc35g1, Slc38a6, Slc38a9, Slc4a1ap, Slc4a7, Slc52a2, Slc71a2, Slc7a6os, Slf1, Slfnlnc, Slmap, Slx4, Slx9,
Smap1, Smarce1, Smc6, Smco3, Smcr8, Smg6, Smim15, Smim8, Smndc1, Smug1, Smyd3, Snapc4, Snhg15, Snhg26, Snhg8, Snhg9, Snora15, Snora16a, Snora17, Snora19, Snora21, Snora23, Snora24, Snora26, Snora2b,
Snora33, Snora41, Snora43, Snora44, Snora52, Snora61, Snora65, Snora68, Snora70, Snora75, Snora78, Snord100, Snord11, Snord12, Snord15b, Snord19, Snord1a, Snord1b, Snord2, Snord32a, Snord33, Snord34, Snord35a, Snord35b, Snord37,
Snord38a, Snord42a, Snord4a, Snord52, Snord58b, Snord61, Snord65, Snord68, Snord69, Snord70, Snord72, Snord82, Snord85, Snord87, Snord91a, Snord93, Snord95, Snrk, Snrnp200, Snrnp27, Snrpb2, Snrpc, Snx12, Snx13, Socs4,
Spag5, Spata17, Spata2, Spc25, Spcs2, Spink10, Spopl, Spout1, Sppl2a, Sppl2b, Sprtn, Spryd3, Spsb3, Sra1, Srek1, Srr, Srrt, Ssbp1, Ssh2, Ssr3, St3gal1, Stam2, Stap1, Stard4, Stat1,
Stk35os1, Stmn1-rs1, Strada, Strn, Strn3, Stub1, Stx16, Stx18, Stxbp4, Stxbp5, Sucla2, Sumf1, Sun1, Supt20, Supt3, Supt4a, Supt7l, Supv3l1, Suv39h2, Suz12, Swap70, Swt1, Synj2bp, Szt2, Tada2a,
Taf1, Taf10, Taf11, Taf12, Taf1b, Taf1c, Taf1d, Taf2, Taf3, Taf6, Taf6l, Taf8, Tank, Tasor, Tatdn1, Tatdn3, Tbc1d22a, Tbc1d8b, Tbca, Tbccd1, Tbce, Tbcel, Tbck, Tbrg3, Tbx6,
Tceal9, Tchp, Tcp1, Tecpr2, Tedc2, Tefm, Tent2, Tepsin, Terf1, Terf2, Tespa1, Tex9, Thap3, Thap4, Thoc1, Thumpd1, Thumpd3, Thyn1, Ticam1, Tigd2, Timeless, Timm10b, Timm21, Tinf2, Tirap,
Tkfc, Tln1, Tlr7, Tm9sf1, Tm9sf3, Tma7, Tmcc3, Tmco1, Tmed5, Tmed7, Tmem116, Tmem126b, Tmem128, Tmem135, Tmem147, Tmem167, Tmem167b, Tmem170b, Tmem179b, Tmem184c, Tmem186, Tmem203, Tmem208, Tmem223, Tmem230,
Tmem242, Tmem258, Tmem39b, Tmem41b, Tmem50a, Tmem65, Tmem68, Tmem69, Tmem79, Tmem87a, Tmod3, Tmx3, Tnfaip8, Tnfrsf13b, Tnfrsf8, Tnks, Tnpo1, Tomm22, Tomm40l, Tomm6os, Top1mt, Top3a, Tor3a, Tpp2, Traf3,
Trappc13, Trappc3, Trim23, Trim24, Trim39, Trim56, Trmt1l, Trmt44, Trmt5, Trnt1, Troap, Trp53bp2, Trp53cor1, Trp53rkb, Trp63, Trp73, Trpc2, Tsen15, Tsen2, Tspan13, Tspan31, Tspyl2, Tsr2, Tsr3, Tstd2,
Tstd3, Ttk, Ttc1, Ttc17, Ttc19, Ttc21a, Ttc27, Ttc4, Ttc5, Ttc9c, Ttf2, Tuba1b, Tubb4b, Tube1, Tubgcp3, Tubgcp4, Tufm, Tug1, Tusc2, Twf1, Txndc12, Txnl4b, Txnrd2, Tyms, Tyw1,
U2af1l4, Uba1, Uba3, Uba6, Ubap1, Ubb, Ubc, Ube2a, Ube2c, Ube2k, Ube2t, Ube2v2, Ube3a, Ubl4a, Ubl5, Ubn1, Ubr1, Ubr7, Ubxn2b, Ubxn7, Uevld, Ufsp2, Uhmk1, Umad1, Unc119b,
Unc50, Upf2, Uprt, Uqcc5, Uqcr10, Urb2, Urm1, Uros, Usp25, Usp32, Usp34, Usp39, Usp40, Usp42, Usp45, Usp8, Utp14a, Utp15, Utp18, Vamp3, Vamp4, Vbp1, Vdac1, Vipas39, Vkorc1l1,
Vma12, Vma21, Vma22, Vps11, Vps13a, Vps25, Vps26b, Vps29, Vps37a, Vps41, Vps45, Vps52, Vps53, Vrk1, Vrk3, Vti1b, Wac, Wars2, Was, Washc1, Washc5, Wdhd1, Wdr27, Wdr45, Wdr46,
Wdr59, Wdr70, Wdr77, Wdr91, Whr1, Wnt16, Wsb2, Wwp1, Xiap, Xpo4, Xpo5, Xrcc2, Xrcc4, Xrcc6, Xrn1, Yae1d1, Yaf2, Ybey, Yipf3, Yipf5, Yju2b, Yod1, Ythdc1, Ythdf3, Ywhae,
Zbtb26, Zbtb43, Zbtb44, Zbtb49, Zbtb6, Zbtb7b, Zbtb8os, Zc3h12c, Zc3h15, Zc3h3, Zc3hav1, Zc3hc1, Zcchc17, Zcchc4, Zcchc9, Zcrb1, Zdhhc12, Zdhhc3, Zdhhc7, Zdhhc8, Zdhhc9, Zfand3, Zfand6, Zfp106, Zfp110,
Zfp113, Zfp119a, Zfp160, Zfp169, Zfp189, Zfp202, Zfp207, Zfp239, Zfp24, Zfp266, Zfp280c, Zfp369, Zfp398, Zfp422, Zfp426, Zfp428, Zfp429, Zfp451, Zfp456, Zfp473, Zfp53, Zfp553, Zfp58, Zfp59, Zfp593,
Zfp595, Zfp599, Zfp606, Zfp607a, Zfp607b, Zfp608, Zfp617, Zfp62, Zfp638, Zfp644, Zfp646, Zfp672, Zfp68, Zfp688, Zfp707, Zfp719, Zfp780b, Zfp781a, Zfp783, Zfp790, Zfp799, Zfp800, Zfp81, Zfp839, Zfp866,
Zfp867, Zfp938, Zfp939, Zfp952, Zfp974, Zfr, Zfyve26, Zgrf1, Zkscan6, Zkscan8, Zmat3, Zmat5, Zmym2, Zmym4, Zranb1, Zranb2, Zranb3, Zrsr2, Zscan22, Zscan25, Zscan29, Zzef1
